Disease: autosomal recessive nonsyndromic deafness 106
Species: Xenopus laevis
Database: Alliance of Genome Resources disease annotations
Description: An autosomal recessive nonsyndromic deafness that has material basis in homozygous mutation in the EPS8L2 gene on chromosome 11p15.
Identifier: DOID:0080261
Synonyms: autosomal recessive deafness 106; DFNB106; EPS8L2-related condition; EPS8L2-related disorders; hearing loss, autosomal recessive 106
Parent terms: is a autosomal recessive nonsyndromic deafness
Evidence codes: IEA electronic annotation

Associated genes (2):
- eps8l2.S (EPS8-like 2 S homeolog): implicated via orthology, IEA based on EPS8L2 (Hsa)
- eps8l2.L (EPS8-like 2 L homeolog): implicated via orthology, IEA based on EPS8L2 (Hsa)
